# AHR (aryl hydrocarbon receptor)

Organism: Homo sapiens
Source: ChEA3 tissue library, other lower GI
Content: genes co-expressed with the factor in samples of this tissue

Co-expressed genes (300):
AGFG1, BACH1, USP38, DMXL1, LIN7C, ATP11B, SKIL, UBR2, SMCHD1, ARHGAP5, RPS6KA3, MBNL3, DENND4C, CYRIB, RAPGEF6, KIF1B, PCNX1, OTULIN, EEIG2, FAM135A, RLF, TBL1XR1, ZNF407, ARFGEF1, SGMS1,
CDK17, VCPIP1, PANK3, WAPL, LNPEP, ARFGEF2, GPRIN3, MALT1, N4BP2, MPP7, CD47, RICTOR, UGCG, DOP1A, MORC3, USP24, DYRK1A, NFE2L3, RGPD8, MCTP1, AHCTF1, ZNF91, TRAPPC8, CNOT6L, LCOR,
RAPGEF5, NCKAP1, PPP1R15B, WDR7, HIVEP1, DMXL2, DICER1, KLHL15, SETX, TRIP12, TRIM2, PHF3, SACK1B, PRR14L, ZC3H12C, RAPGEF2, NRIP1, MED13, KBTBD2, RELCH, KDM7A, SLC35F5, PDE4D, ARID2, RLIM,
NEK7, LRBA, RMND5A, KDM6A, FBXO34, SNX13, APAF1, ERBIN, STAG2, PGAP1, ATAD2B, FGD6, ARL5A, ATE1, GNAI3, ZZZ3, ATP7A, DIP2B, STAG1, NR3C1, CLASP2, NIPBL, USP15, KIF5B, TRAPPC11,
HECA, DOCK10, CEP350, APC, RNF169, UBR3, WASHC4, SOS2, ITCH, CTNNB1, ACAP2, PPP6R3, CYLD, VPS13A, RC3H1, OPA1, RALGAPA1, CLCN3, BMPR1A, SPG11, ARHGAP12, FOXN2, PLOD2, HIPK1, BLTP1,
ZNF460, TRPM7, TOPBP1, BLTP3B, PALS1, UBA2, PIK3CA, RGPD6, ZNF124, SMAD2, CAND1, UBR1, TMTC2, SSH2, HEATR5B, ZBTB34, JMJD1C, ALS2, CHD1, AGTPBP1, GDAP2, RB1CC1, PTBP3, CPD, BRWD1,
KITLG, COP1, NCOA2, PGM2, ICE1, NUP205, ROCK2, BRWD3, PARP8, ZNF587B, ZNF644, PCGF5, LRPPRC, DENND11, SFT2D2, CLTC, ATF6, CRYBG3, PPP4R3A, STON2, LBR, RAB3GAP2, AQR, GNA13, PDS5A,
DCP2, LCORL, CAMK2D, SCYL2, SPAST, VAPA, REL, RP11-225N10.3, IL1RAP, SDE2, STEAP2, C1GALT1, MARCHF1, EXOC2, RAP2A, MKLN1, USP32, BIRC6, ZNF800, YES1, B3GALT2, TPP2, EDEM3, AVL9, OCLN,
FEM1B, NHLRC2, SCAF8, ZNF451, CPEB4, DENND1B, AFDN, STX7, PIK3C2A, SLMAP, ZNF148, RP11-391L3.5, GRK3, KPNA4, PLXDC2, C9orf72, PLSCR1, ZBTB37, CSNK1G3, ZDHHC21, STRN, SELENOI, DENND4A, HBS1L, SP1,
AP5M1, UBA6, PELI1, ATF7IP, SLC38A1, INPP4A, CEMIP2, FBXO30, LPP, NAB1, USP25, JAK2, GPD2, GNB4, PIK3R4, NR2C2, PKN2, GAB1, ZFX, USP33, ZNF518B, SP3, SHISA9, YPEL2, SPRED1,
RALGPS2, RP11-272L13.4, BMP2K, MUSK, EIF4A2, TBC1D12, RABGAP1L, CEP192, NPAT, PELI2, ERCC6, HECTD1, FBXL4, KDM4C, WWP1, ITGA2, RIF1, MSH6, SETD2, NIN, PROX1, KRAS, IBTK, NUP133, MCMBP,
DSC2, CAMK4, ARL5B, LMBRD2, CUL3, PRKCB, GCSAM, ADGRL3, ZBED6, MYCBP2, CXADR, HYCC1, AFTPH, REPS1, UHRF2, CCSER1, USP34, UBR5, ABCB10, TRIP11, ARFGEF3, EML4, USF3, LIN54, ZNF484
